Relations of Homo sapiens LY6G6D in MSigDB transcription factor motif sets, through Pathway Commons

LY6G6D has its expression controlled by JUN; SREBF1.